# SURF2

Organism: Homo sapiens
Source: Enrichr library BioPlex 2017
Set type: proteins that physically interact with the named protein or belong to its complex
Resource: http://bioplex.hms.harvard.edu/

Genes (19):
RRS1, KPNA6, HEXIM2, MDM2, RBM14-RBM4, RPL5, HEATR3, SSB, ZCCHC9, RIOX2, ZCRB1, YBX1, RPL11, HEXIM1, KBTBD7, H2AX, LARP1, LIN28B, C5orf22
